# primary head sinus

Organism: Danio rerio
Source: Alliance of Genome Resources curated wild-type expression
Aspect: zebrafish anatomy

Main route for venous drainage of the anterior and mid cerebral veins as well as portions of the primordial hindbrain channel.

Genes expressed here (13):
- stab1 (stabilin 1): (Hatching:Long-pec, RNA in situ) PMID:29320626
- thrab (thyroid hormone receptor alpha b): (Larval:Protruding-mouth, RNA in situ) PMID:24877564
- pdgfrb (platelet-derived growth factor receptor, beta polypeptide): (Larval:Protruding-mouth, RNA in situ) PMID:24306108
- mrc1a (mannose receptor, C type 1a): (Hatching:Long-pec, RNA in situ) PMID:29320626
- sulf2b (sulfatase 2b): (Hatching:Long-pec, RNA in situ) PMID:20981828
- cyp1a (cytochrome P450, family 1, subfamily A): (Hatching:Long-pec, RNA in situ) PMID:17961207
- sulf1 (sulfatase 1): (Hatching:Long-pec, RNA in situ) PMID:20981828
- rprmb (reprimo, TP53 dependent G2 arrest mediator candidate b): (Hatching:Long-pec, RNA in situ) PMID:28562620
- casp21 (caspase 21, apoptosis-related cysteine peptidase): (Hatching:Long-pec, RNA in situ) PMID:29791492; (Larval:Protruding-mouth, RNA in situ) PMID:29791492
- erg (ETS transcription factor ERG): (Hatching:Long-pec, RNA in situ) PMID:19027849
- stab2 (stabilin 2): (Hatching:Long-pec, RNA in situ) PMID:29320626
- slc16a2 (solute carrier family 16 member 2): (Larval:Protruding-mouth, RNA in situ) PMID:24877564
- rprma (reprimo, TP53 dependent G2 arrest mediator candidate a): (Hatching:Long-pec, RNA in situ) PMID:28562620

Identifier: ZFA:0005026
Synonyms: lateral head vein; PHS
Parent terms: is a vein; part of cranial blood vessel
